NAADP-sensitive calcium-release channel activity
Danio rerio, Gene Ontology annotations

Enables the transmembrane transfer of a calcium ion by a channel that opens when nicotinic acid adenine dinucleotide phosphate (NAADP) has been bound by the channel complex or one of its constituent parts.

Identifier: GO:0072345
Parent terms: is a intracellularly gated calcium channel activity
Aspect: molecular function
Evidence codes: IBA biological aspect of ancestor

Genes annotated directly (3):
- mcoln1a (mucolipin TRP cation channel 1a): enables, IBA
- mcoln3a (mucolipin TRP cation channel 3a): enables, IBA
- mcoln3b (mucolipin TRP cation channel 3b): enables, IBA
